Organism: Homo sapiens
Source: ChEA3 tissue library, all tissues
Content: genes co-expressed with the factor in samples of this tissue

Co-expressed genes (300):
GTF2IRD2, ACOT11, KIAA2012, NPIPB4, RP11-124L9.2, CHST12, FAM228B, GSTM2, TCF23, PHF7, N4BP2L2, SLC71A3P, EP400P1, C2orf92, AKR1B15, TRIM73, DCDC1, CYB5R5, OLA1P3, MYCBPAP, BORCS8, SLC27A1, TCAF2, RP11-231C14.4, ADAMTSL3,
WTIP, KIAA1328, RSPH10B2, TMEM213, STARD9, RP11-124D2.7, CFAP69, MORN3, CCDC57, RP11-153M7.3, PGM5P2, EFCAB12, SPDYE10, TOGARAM2, GALR1, LRRC37A2, C2orf81, HTN1, CTD-2554C21.2, CCDC30, STAG3L3, MPV17L, USHBP1, ABCA9, RP11-1023L17.2,
EPPIN, RILPL1, SPDYE16, TEX35, FER1L5, GUSBP2, INTU, RP11-307A17.2, ZC3H11D, ZNF382, LPIN1, FSIP2, CLK3, KCNE4, CCDC122, ANKS3, PKD1L2, CTC-281F24.3, SPDYE3, CLN3, CATSPERG, ZSCAN30, PLEKHM1P1, ODF2L, RP11-347C12.3,
NPIPB5, WHAMMP3, LHFPL5, ZNF713, FAM186A, TCTN1, FAM153B, AC156455.2, ZNF785, SIGLEC11, GK5, INSL6, SLC25A45, CATIP, FRK, CCDC157, CSTL1, CFAP221, SPDYE2, ZNF774, CCDC125, TMEM212, CATSPER2, NPIPB11, RP11-568K15.1,
POLR1HASP, AP006285.1, AP006285.2, ZBTB8B, SPATA21, RASA4, ATP9B, ARSD, SPATA31A7, ALG11, SFXN2, OR7D2, SPDYE21, ASB3, FAM227A, CFAP74, PDE6A, TIGD1, DAPK2, EFCAB6, STAG3L2, RSRP1, AP4S1, SPATA6L, TMEM191C,
RGPD5, KIF6, SLFN12L, IFT38, DNAJB7, F2RL3, TMCO2, STK33, ASPA, RP11-727F15.14, WDR97, ECHDC2, ZNF891, AFF3, RP11-726G1.1, PLIN5, SPDYE1, TMEM198B, ZNF37BP, CYP3A5, CARD14, VN1R2, KCNJ5, SPEF2, LRRC37A3,
SLC25A16, ZNF843, CATSPER2P1, KCNV1, PCDHGA8, SPACA6, LRRC74B, RASEF, EFHC1, TMEM134, KIR3DX1, CCDC144A, GABPB2, TMEM182, MYH7B, KCNA7, MYLK3, ANKRD36B, TCTN2, MDM4, CABP4, IZUMO2, ACSF3, ARHGEF38, GSG1,
RP11-974F13.5, RP11-111M22.2, HNRNPA1P54, MCF2L2, GSTO2, RBM6, CATSPERB, SPATA17, ABCA6, POM121L7P, CARINH, DPH1, GRAMD4P3, RPAP2, CIAO3, MIPOL1, C12orf76, ALPK1, CH17-5A7.1, EYS, PTGES3L, DNAH2, ZC3H10, ARHGAP15, AL365202.1,
CNR2, ZFP36L2, RP11-124L9.1, OPRD1, HCAR1, IFT172, CFAP97D1, CCDC188, TSPAN31, CCDC200, CA5B, CCL28, INPP5B, AL023806.1, TPH2, RP11-619A10.1, FAM106A, RP5-1000K24.2, POLR2J3, FAM153CP, SDCCAG8, GTF2IP20, ZNF385C, ADGRD2, RP1-76C18.1,
PDXDC2P, FANCD2OS, AGBL2, ARHGAP28, LRTOMT, FGF13, GTF2IP12, SRGAP3, P4HTM, AP002962.1, NPIPB6, TEX9, CPAMD8, SLC30A2, ZNF471, PLA2G4C, AC073657.1, MTRNR2L13, IGHVII-30-43, APOL4, STPG1, FAM221B, ELMOD3, GTF2IRD2P1, IQCN,
AGAP4, DNAH7, MEIOC, ANKRD36C, RGPD8, TMEM105, GOLGA8R, NPHP1, CCDC13, CBFA2T2, RP11-455G16.1, HELB, SIRT5, RP11-536C10.3, RP11-313P13.4, STOML1, GTF2IP7, CEP126, RSPH10B, TMPRSS4, FBXO24, RP11-252A24.2, MTND4P30, SLC35E2A, RGS22,
ERN2, MTND5P10, AL645728.1, LINC02898, MRLN, SPATA31F2P, AC110926.4, TSLIG3C, ADRA1A, LRMDA, DYNAP, EFCAB3, XPNPEP3, RP11-291L22.9, HLA-L, TMEM67, ZNF793, LRRC37B, ZC3H6, ICA1, CA5A, ZNF557, PAAF1, SCAND2P, RP11-286N22.8

Transcription factor: GTF2IRD2B (GTF2I repeat domain containing 2B)
